Disease: Canavan disease
Species: Homo sapiens
Database: GenCC gene-disease validity submissions
Identifier: MONDO:0010079

Genes (1):
- ASPA (aspartoacylase): definitive (autosomal recessive, ClinGen) PMID:1987315 PMID:8023850; strong (autosomal recessive, Labcorp Genetics (formerly Invitae)) PMID:12638939; definitive (autosomal recessive, Myriad Women's Health); definitive (autosomal recessive, G2P) PMID:7599639 PMID:7668285; 2 more
